Organism: Homo sapiens
Source: miEAA, miRWalk GO mature

microRNAs (78):
- hsa-miR-148b-3p
- hsa-miR-106b-3p
- hsa-miR-122-5p
- hsa-miR-16-5p
- hsa-miR-641
- hsa-miR-320c
- hsa-miR-744-5p
- hsa-miR-17-5p
- hsa-miR-21-5p
- hsa-miR-29a-3p
- hsa-miR-194-5p
- hsa-miR-877-5p
- hsa-miR-433-3p
- hsa-let-7e-5p
- hsa-miR-205-5p
- hsa-miR-320a-3p
- hsa-miR-27b-3p
- hsa-miR-23a-3p
- hsa-miR-222-3p
- hsa-let-7b-5p
- hsa-miR-132-3p
- hsa-miR-23b-3p
- hsa-miR-129-1-3p
- hsa-miR-197-3p
- hsa-miR-935
- hsa-miR-34a-5p
- hsa-miR-125a-5p
- hsa-miR-15b-5p
- hsa-miR-10a-5p
- hsa-miR-18a-5p
- hsa-miR-92a-3p
- hsa-miR-183-5p
- hsa-miR-126-3p
- hsa-miR-652-3p
- hsa-miR-93-5p
- hsa-miR-125b-5p
- hsa-miR-335-5p
- hsa-miR-1260b
- hsa-miR-186-5p
- hsa-miR-378a-3p
- hsa-miR-130b-5p
- hsa-miR-100-5p
- hsa-miR-181d-5p
- hsa-miR-330-5p
- hsa-miR-193b-5p
- hsa-miR-130b-3p
- hsa-miR-218-5p
- hsa-miR-149-5p
- hsa-miR-489-3p
- hsa-miR-192-5p
- hsa-miR-615-3p
- hsa-miR-505-5p
- hsa-miR-193b-3p
- hsa-miR-331-3p
- hsa-miR-181a-5p
- hsa-miR-142-3p
- hsa-miR-128-3p
- hsa-miR-92b-3p
- hsa-miR-124-3p
- hsa-miR-425-5p
- hsa-miR-18a-3p
- hsa-miR-103a-3p
- hsa-miR-7-5p
- hsa-miR-32-5p
- hsa-miR-33a-5p
- hsa-miR-215-5p
- hsa-miR-26b-5p
- hsa-miR-1-3p
- hsa-miR-484
- hsa-miR-98-5p
- hsa-miR-1301-3p
- hsa-miR-877-3p
- hsa-miR-107
- hsa-miR-939-5p
- hsa-miR-133a-3p
- hsa-miR-191-5p
- hsa-miR-15a-5p
- hsa-miR-19b-3p

microRNA set: GO0005070 sh3 sh2 adaptor activity
